# ZNF610 (zinc finger protein 610)

Organism: Homo sapiens
Source: ChEA3 tissue library, muscle
Content: genes co-expressed with the factor in samples of this tissue

Co-expressed genes (300):
RWDD2A, MAP9, ZC2HC1A, PPIL4, CTC-359D24.3, ZNF69, RPL21P43, LEPROTL1, SPAG16, ZNF415, DYRK4, PDCD10, RARS2, FRG1CP, ZNF226, SLC31A1, NPC2, CEP290, CASP6, ZCCHC7, RPL5P1, FBXO16, KCTD1, PPIL3, MAPK1IP1L,
NOL7, EIF3M, TTC8, TLCD5, TAX1BP1, OFD1, ST20, ANKRA2, CFAP36, CIBAR1, DYNLT1, RNMT, COX6A1, COX7A2L, CFDP1, CFAP418, LSM8, DPCD, RFC1, IFT43, CIDECP1, ARL3, KIAA1586, NUDT5, NBDY,
RP11-302B13.1, DENND10, TCEAL8, VPS35, DGUOK, CDKL2, YAE1, ZMAT4, IFT20, DCTN6, RIMOC1, IFT74, COMMD6, RP11-190C22.1, RPS27L, ZSCAN16, RPL26L1, NME5, MORN4, LCA5, TRIQK, DNAI3, ERC2, DYNLT2B, TTC9C,
SNX2, SRP19, EXOSC1, LY96, TMEM167A, TMEM216, DYNLL1, CFAP96, RAB11A, THYN1, RP11-1036F1.1, RP11-378J18.6, NRBF2, SUMO4, ACOT13, MAGOHB, TRMT11, RP11-544M22.13, GM2A, EEF1E1, LRRFIP1P1, CCDC112, RP11-235D19.2, PLPP5, ZNF613,
SLC25A14, RAB3IP, FRG1, MRPS21, CDK7, RTRAF, GEMIN8, RPS19, SAXO6, LDAH, RP11-466H18.1, RPL23AP7, CISD2, MBIP, OSCP1, NUCB2, ZSCAN12, LZIC, RPL7P61, DNAJC6, PSMG2, CFAP300, ZBED11, LRRC49, LRRC75A,
SWI5, DRC11, ERICH2, FANK1, C14orf119, RNF113A, CCDC174, PDZD11, SLC8A1, SF3B6, PAQR8, ZNF597, SAMTOR, PIERCE2, FRG1JP, LRRC27, HAUS1, BBS12, RPL9P2, ARL6, DDX50, TMEM35B, RPL34, RPS27P23, RPL36AP40,
GOLGA7, RP11-705C15.2, EAPP, ARMCX3, RPL18AP3, RP11-330L19.2, ATOX1, TRPC1, MTA3, ALG5, AC011043.1, UBE2E2, RPL23AP82, RPL7P58, CTD-3193K9.1, PLEKHA5, REST, OSTCP1, RPL3P4, RP11-244J10.1, SNX24, RP11-572P18.1, FAM229B, COMMD2, MED19,
RP11-731J8.1, ZNF35, RP11-466F5.3, PFDN4, RP11-7F17.1, RP11-543P15.1, SPACA9, LEO1, THG1L, WNK3, CTD-3236F5.1, RP11-296O14.1, NACA3P, FRG1BP, CCDC191, POLR2H, ARMH4, RP11-289K10.1, RPL31, CENPS, ARMCX7P, TAF9, ANKRD13C-DT, CTD-2287O16.1, CWC27,
RYR2, RP4-612B18.1, RPL6P27, RPL21P10, TBCA, AC009474.2, DAD1, CD58, SREK1IP1, CTB-47B11.1, RP11-399N22.3, RP3-406A7.3, CSTA, TAF1B, DNALI1, RP11-25I15.1, RBM7, LYRM4, AC006445.7, RPL34P6, CTD-2503O16.1, CKLF, RP11-347C18.1, RPL12P15, CADPS,
AP000797.1, RP1-102E24.1, TMEM41B, NEBL, ORMDL2, TASP1, TCEAL9, FAM133DP, RPL35AP33, RP11-8L18.2, POC5, COQ10B, RPL21P131, RPS12, RP11-383G10.3, XPR1, FANCF, RPL34P31, RP11-106M7.4, DPY30, RPL34P34, RP11-405L18.4, ACTR8, ATG3, RP11-624L12.1,
SEC61G, RP11-346C16.4, CLHC1, TMEM14A, RP11-318K12.3, CIMAP3, ZCCHC17, RP3-423B22.5, RP11-114H23.3, RPL7P24, ALG8, ANAPC10, PKP2, TMEM17, KIAA0753, FTLP3, RP11-247I13.3, PSMC1P5, AP000281.1, NOP10, RP3-476K8.4, PKIB, RP5-849H19.2, ZNF354A, RP11-214O14.1,
RP11-400K9.1, SEC62, ATP6V0E1, OSTC, RPL3P3, AC025750.5, RP1-181J22.1, RP11-77G22.2, RP11-118F2.2, FTLP2, RP11-120J4.1, RAB9A, FKBP11, BUD31, ARL13B, CETN2, CTC-398G3.1, CTB-1048E9.7, RP11-360O19.5, LLPH, RP11-112J1.1, RP11-216N21.2, NAT1, RPLP1P11, RPGRIP1L
